PMC6938365-pone.0226733.s020.txt--Day10 Down 2SD
Homo sapiens, Enrichr library Rummagene signatures

Study: PMC6938365
Set type: gene sets mined from supplementary tables of open-access papers
Resource: https://rummagene.com/

Labelled down (199):
ADAM11, ADCY8, ADK, ADRA1D, AJAP1, AKAP5, ALDOC, ALKBH2, ALOXE3, AMIGO1, ANKH, ANKRD27, APLP1, ARG1, ARHGEF25, ARHGEF3, ATP1A3, B3GALT5, B3GAT2, BCL6, BOC, BTG2, C1QL1, C1QL3, CALB1,
CALHM2, CALML4, CALY, CCDC134, CCDC85C, CD302, CDC42EP3, CDC42EP4, CDH11, CDH12, CDH13, CDH8, CDKN1C, CLDN10, CNIH2, COL19A1, COL25A1, CRIM1, CRTAC1, CSAD, CSGALNACT2, CTH, CTXN1, CYP46A1, DACT2,
DAPK1, DBP, DCLK3, DDIT4, DEPTOR, DIPK1C, DOCK9, DPYD, EFNB3, EFTUD2, EHD1, EPDR1, EPHA5, ETV1, EXPH5, EXTL1, FAM43A, FAT1, FGFBP3, FHDC1, FMNL1, FNDC5, FST, FXYD7, GABRA5,
GABRD, GDF10, GJB6, GPC3, GPR37, GRB14, GREM1, GRM2, HPCA, HSD17B11, ICAM5, IGSF11, IL16, IL6R, IP6K2, IQGAP2, ITGA11, ITGB4, ITPKA, ITPR1, KCNG2, KCNK4, KIFC3, KLHL14, LIN7B,
LMO2, LRIG1, LRRC73, LRRTM1, LSS, MAL2, MAP2K6, MEOX2, MICOS10-NBL1, MRAP2, MRO, MSRB3, MTHFD1L, MTUS2, MYO6, NBL1, NCALD, NHLH1, NMB, NOG, NPY1R, NR4A3, NRSN2, NTF3, NTNG1,
OSBPL3, PCDH19, PHKB, PIP5K1B, PKIB, PKP2, PLCH2, PLCXD2, PLEKHG3, PLK5, PLPP3, PLSCR1, PPL, PPP1R1B, PSMD14, PTGDS, PTPRD, PWWP3B, RAB26, RALYL, RAP1GAP2, RAPGEF5, RASD1, RASD2, RNF144B,
RNF182, ROBO3, ROGDI, RREB1, SCN4B, SCRN3, SDC2, SIDT1, SLC22A3, SLC2A13, SLC35F4, SLC4A4, SLC66A2, SLC6A1, SLC6A15, SLCO1C1, SMARCA2, SMARCD2, SMPD2, SMPDL3A, SNTG2, SORL1, SPARCL1, SSTR1, SSTR2,
ST6GALNAC3, SULT1A1, SULT1A2, SULT1A3, SULT1A4, SYNPR, SYT17, TAFA1, TBC1D8B, TMEM14A, TNFAIP8, TNFRSF21, TNXA, TNXB, TPD52L1, TRAM1L1, TSPYL2, TUT1, WNT4, WNT9A, XXYLT1, ZBTB34, ZDHHC22, ZHX2
